Organism: Mus musculus
Source: Mouse Genome Informatics, Mammalian Phenotype annotations of single-gene genotypes

Genes whose perturbation gives this phenotype (1):
- Dsg3 (desmoglein 3): Dsg3<sqk>/Dsg3<sqk> PMID:25542773

Phenotype: epiglottis hyperplasia
increase in the number of normal cells in normal arrangement in the epiglottis, typically resulting in increased size
Identifier: MP:0030894
Synonyms: hyperplastic epiglottis
Parent terms: is a enlarged epiglottis
